Insulin Resistance in Myocytes Induced by Obesity
Homo sapiens, Enrichr library Elsevier Pathway Collection

Set type: genes taking part in a curated pathway
Resource: http://www.transgene.ru/disease-pathways/

Genes (41):
ACACB, ACLY, ACSL1, ADIPOQ, ADIPOR1, AKT1, APPL1, CAMKK2, CD36, CPT1B, CPT2, CXCL5, CXCR2, FABP3, IKBKB, INS, INSR, IRAK1, IRAK4, JAK2, MAP2K4, MAP3K7, MAPK8, MAPK9, MYD88,
PIK3R1, PPARGC1A, PRKCQ, RPS6KB1, SLC2A1, SLC2A4, SOCS1, SOCS3, SOCS6, SREBF1, STAT3, STK11, TIRAP, TLR2, TLR4, TRAF6
